# Late closure of anterior fontanel

Organism: Homo sapiens
Source: DisGeNET, all sources
Class: Finding

Score 0.1 to 0.3 (21):
- ASPA (aspartoacylase)
- ATP6V1A (ATPase H+ transporting V1 subunit A)
- ATP6V1E1 (ATPase H+ transporting V1 subunit E1)
- FLNA (filamin A)
- MMP2 (matrix metallopeptidase 2)
- PEX14 (peroxisomal biogenesis factor 14)
- PEX19 (peroxisomal biogenesis factor 19)
- ALDH18A1 (aldehyde dehydrogenase 18 family member A1)
- RPS6KA3 (ribosomal protein S6 kinase A3)
- TBCE (tubulin folding cofactor E)
- CNTNAP1 (contactin associated protein 1)
- BANF1 (barrier to autointegration nuclear assembly factor 1)
- ADAMTS2 (ADAM metallopeptidase with thrombospondin type 1 motif 2)
- MED12 (mediator complex subunit 12)
- SEC23A (SEC23 homolog A, COPII component)
- POLR3A (RNA polymerase III subunit A)
- ATP6V0A2 (ATPase H+ transporting V0 subunit a2)
- NLRC4 (NLR family CARD domain containing 4)
- FAM111A (FAM111 trypsin like peptidase A)
- NLRP3 (NLR family pyrin domain containing 3)
- AMER1 (APC membrane recruitment protein 1)

UMLS: C3840083
